# human iliac artery endothelial cell

Organism: Homo sapiens
Source: Harmonizome dataset TISSUES Text-mining Tissue Protein Expression Evidence Scores
Set type: tissue
Association: protein-tissue associations from automated text-mining of biomedical literature
Measurement: association by text-mining

Human arterial endothelial cells, HAECs, are isolated from adult human iliac arteries of transplant donors by mechanically removing the endothelial layer and are cultured. (BRENDA Tissue and Enzyme Source Ontology, BTO_0004664)

Genes (8):
MUC4 ESAM PDGFB ICAM1 SELP SELE VCAM1 NOS3
